Transcription factor: PDC2 (Pdc2p)
Species: Saccharomyces cerevisiae
Database: TFLink, small- and large-scale evidence

Targets (23):
- ABF2 (DNA-binding protein ABF2)
- DBP2 (DEAD-box ATP-dependent RNA helicase DBP2)
- HIM1 (Him1p)
- PAU17 (seripauperin PAU17)
- PDC1 (indolepyruvate decarboxylase 1)
- PDC5 (indolepyruvate decarboxylase 5)
- PET18 (Pet18p)
- PHO3 (acid phosphatase PHO3)
- RPL26B (60S ribosomal protein uL24 RPL26B)
- SDO1 (guanine nucleotide exchange factor SDO1)
- STP1 (Stp1p)
- THI11 (4-amino-5-hydroxymethyl-2-methylpyrimidine phosphate synthase)
- THI12 (4-amino-5-hydroxymethyl-2-methylpyrimidine phosphate synthase)
- THI13 (4-amino-5-hydroxymethyl-2-methylpyrimidine phosphate synthase)
- THI2 (Thi2p)
- THI20 (trifunctional hydroxymethylpyrimidine kinase/phosphomethylpyrimidine kinase/thiaminase)
- THI4 (thiamine thiazole synthase)
- THI5 (4-amino-5-hydroxymethyl-2-methylpyrimidine phosphate synthase)
- THI6 (bifunctional hydroxyethylthiazole kinase/thiamine-phosphate diphosphorylase)
- THI7 (thiamine transporter THI7)
- THI73 (Thi73p)
- THI74 (Thi74p)
- VPS65 (Dubious open reading frame; unlikely to encode a functional protein, based on available experimental and comparative sequence data; not conserved in closely related Saccharomyces species; 75% of ORF overlaps the verified gene SFH1; deletion causes a vacuolar protein sorting defect and blocks anaerobic growth)
